# D-ribitol-5-phosphate cytidylyltransferase activity

Organism: Homo sapiens
Source: Gene Ontology annotations
Aspect: molecular function
Evidence codes: EXP inferred from experiment; IBA biological aspect of ancestor; IDA direct assay; IEA electronic annotation

Catalysis of the reaction: D-ribitol 5-phosphate + CTP = CDP-ribitol + diphosphate.

Genes annotated directly (1):
- CRPPA (CDP-L-ribitol pyrophosphorylase A): enables, IDA PMID:26687144; EXP PMID:26923585; EXP PMID:27130732; IEA; 1 more

Identifier: GO:0047349
Synonyms: CTP:D-ribitol-5-phosphate cytidylyltransferase activity
Parent terms: is a cytidylyltransferase activity
